Disease: intellectual disability-epilepsy-dental anomalies-facial dysmorphism syndrome
Species: Homo sapiens
Database: GenCC gene-disease validity submissions
Identifier: MONDO:0975882

Genes (1):
- SATB1 (SATB homeobox 1): supportive (autosomal dominant, Orphanet) PMID:33513338
